Organism: Homo sapiens
Source: Harmonizome dataset GeneRIF Biological Term Annotations
Set type: biological term
Association: gene-biological term associations from literature-supported statements describing functions of genes
Measurement: association by literature curation

Genes (11):
- HPS1 (HPS1 biogenesis of lysosomal organelles complex 3 subunit 1)
- HPS4 (HPS4 biogenesis of lysosomal organelles complex 3 subunit 2)
- IGF2R (insulin like growth factor 2 receptor)
- NPC1 (NPC intracellular cholesterol transporter 1)
- PLIN3 (perilipin 3)
- RAB11A (RAB11A, member RAS oncogene family)
- RAB9A (RAB9A, member RAS oncogene family)
- RHOBTB3 (Rho related BTB domain containing 3)
- TERT (telomerase reverse transcriptase)
- TRPC6 (transient receptor potential cation channel subfamily C member 6)
- VIM (vimentin)

Gene set: rab9
